Organism: Homo sapiens
Source: Enrichr library Enrichr Submissions TF-Gene Coocurrence
Set type: genes that most often occur with a transcription factor in gene lists submitted by users
Resource: http://amp.pharm.mssm.edu/Enrichr

Genes (299):
MRPL41, EEF1A2, ATAD3B, RAD54L, PLS3, FAAP100, KHSRP, HMGB1, FKBP5, BIN1, WEE1, AKAP17A, LRP5, HOOK2, AGRN, TOP2A, DDIT4, HNRNPU, ACOT7, EGFL7, GAMT, ABCB1, CDC25A, ATP5F1D, NCOA3,
PRC1, E2F1, UBE2C, C1orf159, SLC25A6, PDLIM5, TCF3, RECQL4, CELSR1, CHAF1A, JUND, PIGU, ARHGAP11A, RFC4, GINS2, CACNA1A, RBM38, OBSCN, FAAP20, PKMYT1, FADS1, BLM, LGALS3BP, DOT1L, LRIG1,
FANCA, CCN2, TYMS, ABCA7, HOOK1, HES4, SYNE2, TSPO, LAMA5, TINAGL1, XK, TAFAZZIN, SMIM29, CDC45, EZH2, TEAD4, CENPM, RAD51, EPRS1, KIF22, ADISSP, SGK1, MRPS12, MYBL2, PIM1,
DTYMK, PKN1, CDKN3, SBNO2, MELTF, MAP2K2, NAPSA, LTBP3, DLC1, EFNA2, BHLHE40, EIF4EBP1, KIF11, KIFC1, CDCA8, SERPINH1, MKI67, HSPA2, AURKA, CEP55, KLF4, SAPCD2, ALDOA, MAPKAPK3, C19orf48P,
HMGA1, DHRSX, PCBP4, FSCN1, LY6E, AHNAK, PTP4A3, KCNH4, PHGDH, ECI1, MAD2L1, PLEC, PLCXD1, GNAS, TRAF3, CDC25B, MCM3, TIMP1, UCKL1, MYC, ZWINT, PRNP, MIB2, ESPL1, TUBA4A,
FAM20C, HMGB2, NSD2, TUBB, MN1, CENPF, DNPEP, RPS6KA1, UBE2T, CYBA, MSH6, CENPA, GMPR, FOS, CCNF, ZBED1, NOTCH1, MCM7, TROAP, TRABD, PCNT, ASMTL, ENO3, PITRM1, TK1,
FBF1, COLEC11, MCM6, ID1, SSBP4, AURKB, BUB1, TPM2, PIDD1, MACROD1, COL18A1, ISG15, CDCA7, PRR7, PDLIM7, POLR1G, H2AX, GDF15, FBRSL1, NEURL1, TRPM2, CHEK2, CDK1, NEK2, MED16,
PTBP1, BRCA2, CCNA2, DDX39A, SLC25A10, SERPINB8, NDUFS7, CHTF18, ORC1, ROBO1, CKS1B, KIFC2, BIRC5, RNASEH2A, CDK10, TRMT2A, ID3, CDKN1A, TSC22D3, ITM2C, MT2A, PRKAR1B, COL5A1, ABCA1, PRKCSH,
MDK, TPX2, CDT1, SMTN, MRPS7, CAMK2B, MXD3, AXIN1, FOXM1, PLK4, MCM5, PLXNB2, TELO2, INF2, CHD7, CD99, CKB, HSPB1, NCAPG, NXN, DPYSL2, ASF1B, MRTFA, PNPLA6, DDR2,
CPNE1, TUBB6, CCNB1, BLVRB, TMPO, CRIP2, PIF1, DUS3L, GTPBP6, MCM2, APOE, POLD1, TUBB4B, FLNA, GPI, FGFR1, ATP1B1, POLR1B, CSF2RA, H1-10, POPDC1, POLA1, FANCI, H1-2, PCDHB16,
EHD2, HSPBP1, HYAL1, NCOR2, TGFB1, JUN, TRIM28, NUF2, PIMREG, CENPE, DYNC2I2, MYL5, ISYNA1, PDLIM3, NFKB2, EGR1, LMNB1, KNTC1, TACC3, PLK1, DNMT1, HHAT, ERBB2, E2F8, FEN1,
CCND1, FASN, CTDSP2, CDC20, PDPK1, DTNA, CAPG, RAD51AP1, THBS1, UBE2S, PRG2, PXDN, SLC7A5, PSMA7, NOC4L, ACAP3, NUSAP1, SLC19A1, FZD9, WDR62, RBCK1, SIGIRR, NUP210, CTBP1

Set: PPP2R3B
